Organism: Arabidopsis thaliana
Source: Gene Ontology annotations
Aspect: molecular function
Evidence codes: IBA biological aspect of ancestor; IDA direct assay; IEA electronic annotation

Genes annotated directly (1):
- HST: enables, IDA PMID:16989822; IEA; IBA

GO term: homogentisate solanesyltransferase activity
Catalysis of the reaction: all-trans-nonaprenyl diphosphate + H+ + homogentisate = 2-methyl-6-all-trans-nonaprenylbenzene-1,4-diol + CO2 + diphosphate. 2-methyl-6-solanyl-1,4-benzoquinonone is also known as 2-methyl-6-solanesylplastoquinol and all-trans-nonaprenyl diphosphate as solanesyl diphosphate.
Identifier: GO:0010357
Synonyms: homogentisate solanyltransferase activity; HST activity
Parent terms: is a homogentisate prenyltransferase activity
